Set: cardiac muscle cell differentiation (GO:0055007)
Species: Danio rerio
Database: FishEnrichr library GO Biological Process GeneRIF
Set type: genes linked to the term through PubMed papers that mention both

Genes (11):
- notch1a (notch receptor 1a)
- serpine1 (serpin peptidase inhibitor, clade E (nexin, plasminogen activator inhibitor type 1), member 1)
- nr2f1a (nuclear receptor subfamily 2, group F, member 1a)
- tpcn2 (two pore segment channel 2)
- kdm6bb (lysine demethylase 6B b)
- tpm3 (tropomyosin 3)
- mespaa (mesoderm posterior aa)
- ddx39ab (DExD-box helicase 39Ab)
- tbx5a (T-box transcription factor 5a)
- kdm6ba (lysine demethylase 6Ba)
- qkia (QKI, KH domain containing, RNA binding a)
